Organism: Homo sapiens
Source: Enrichr library BioPlex 2017
Set type: proteins that physically interact with the named protein or belong to its complex
Resource: http://bioplex.hms.harvard.edu/

Genes (21):
ACTR3B, CCT3, CCT7, ENDOV, FBXW4, GNB2, GNB5, GNG11, GNG3, GNG4, KLHDC8A, NF2, ODAPH, ODF1, PEX7, PSMC5, RAP2C, SUV39H1, TUBG2, WDR86, WDTC1

Gene set: PDCL
